Organism: Rattus norvegicus
Source: Gene Ontology annotations
Aspect: biological process
Evidence codes: IEA electronic annotation; IGI genetic interaction; IMP mutant phenotype; ISO sequence orthology

Genes annotated directly (5):
- Gabbr1 (gamma-aminobutyric acid type B receptor subunit 1): involved in, IGI with Gabbr2 (has start location GABAergic interneuron; has end location astrocyte) PMID:10196584; IEA
- Adra1a (adrenoceptor alpha 1A): involved in, ISO
- Adra1d (adrenoceptor alpha 1D): involved in, ISO
- Gabbr2 (gamma-aminobutyric acid type B receptor subunit 2): involved in, IGI with Gabbr1 (has start location GABAergic interneuron; has end location astrocyte) PMID:10196584; IEA
- Adra1b (adrenoceptor alpha 1B): involved in, ISO

Complexes and other annotated entities (1):
- GABA-B receptor complex: involved in, IMP (has start location GABAergic interneuron; has end location astrocyte) PMID:10196584

GO term: neuron-glial cell signaling
Cell-cell signaling that mediates the transfer of information from a neuron to a glial cell. This signaling has been shown to be mediated by various molecules released by different types of neurons, e.g. glutamate, gamma-amino butyric acid (GABA), noradrenaline, acetylcholine, dopamine and adenosine.
Identifier: GO:0150099
Synonyms: neuron-glia signaling; neuron-glia signalling; neuron-glial cell signalling; neurone-glia signaling; neurone-glia signalling; neurone-glial cell signaling
Parent terms: is a cell-cell signaling
